Organism: Arabidopsis thaliana
Source: miEAA, GO Annotations indirect mature

microRNAs (2):
ath-miR396a-5p, ath-miR396b-5p

microRNA set: chloroplast envelope (GO:0009941)
